extrinsic apoptotic signaling pathway (GO:0097191)
Mus musculus, miEAA, GO Annotations indirect mature

microRNAs (142):
- mmu-miR-706
- mmu-miR-582-5p
- mmu-miR-466e-5p
- mmu-miR-503-5p
- mmu-miR-466i-5p
- mmu-miR-297a-5p
- mmu-miR-5124a
- mmu-miR-149-5p
- mmu-miR-125b-5p
- mmu-miR-450b-3p
- mmu-miR-23a-3p
- mmu-miR-1198-5p
- mmu-miR-125a-5p
- mmu-miR-694
- mmu-miR-19a-3p
- mmu-miR-199a-5p
- mmu-miR-134-5p
- mmu-miR-466f-3p
- mmu-miR-3089-5p
- mmu-miR-3471
- mmu-let-7b-5p
- mmu-miR-26a-5p
- mmu-miR-301b-3p
- mmu-miR-130b-3p
- mmu-miR-9-5p
- mmu-miR-467f
- mmu-miR-339-5p
- mmu-miR-1199-5p
- mmu-miR-3102-3p
- mmu-miR-5135
- mmu-miR-98-5p
- mmu-miR-539-3p
- mmu-miR-3100-5p
- mmu-miR-21a-5p
- mmu-miR-344-3p
- mmu-miR-876-3p
- mmu-miR-466p-5p
- mmu-miR-709
- mmu-miR-713
- mmu-miR-381-3p
- mmu-miR-511-3p
- mmu-miR-466a-5p
- mmu-miR-297c-5p
- mmu-miR-351-5p
- mmu-miR-297b-5p
- mmu-miR-493-3p
- mmu-miR-296-3p
- mmu-miR-140-5p
- mmu-miR-7b-5p
- mmu-miR-146a-5p
- mmu-miR-466q
- mmu-miR-2136
- mmu-miR-340-5p
- mmu-miR-1969
- mmu-miR-145a-5p
- mmu-miR-3473c
- mmu-miR-19b-3p
- mmu-miR-10a-5p
- mmu-miR-1187
- mmu-miR-467g
- mmu-miR-466k
- mmu-miR-466a-3p
- mmu-miR-1264-3p
- mmu-miR-27b-3p
- mmu-miR-466d-5p
- mmu-miR-216b-5p
- mmu-miR-1941-5p
- mmu-miR-1896
- mmu-miR-181a-5p
- mmu-miR-3095-5p
- mmu-miR-1839-5p
- mmu-miR-5119
- mmu-miR-124-3p
- mmu-miR-466m-3p
- mmu-miR-155-5p
- mmu-miR-378a-3p
- mmu-miR-434-3p
- mmu-miR-541-5p
- mmu-miR-200a-3p
- mmu-miR-466b-3p
- mmu-miR-23b-5p
- mmu-miR-24-3p
- mmu-miR-375-3p
- mmu-miR-23b-3p
- mmu-miR-3065-5p
- mmu-miR-324-3p
- mmu-miR-29b-2-5p
- mmu-miR-23a-5p
- mmu-miR-329-3p
- mmu-miR-136-5p
- mmu-miR-210-3p
- mmu-miR-3095-3p
- mmu-miR-129-1-3p
- mmu-miR-27a-3p
- mmu-miR-3082-5p
- mmu-miR-466i-3p
- mmu-miR-876-5p
- mmu-miR-425-5p
- mmu-miR-466d-3p
- mmu-miR-665-3p
- mmu-miR-3079-5p
- mmu-miR-298-5p
- mmu-miR-205-5p
- mmu-miR-466c-3p
- mmu-miR-30e-5p
- mmu-miR-466h-3p
- mmu-miR-467a-5p
- mmu-miR-362-3p
- mmu-miR-181d-5p
- mmu-miR-342-3p
- mmu-miR-141-3p
- mmu-miR-1b-5p
- mmu-miR-1195
- mmu-miR-377-3p
- mmu-miR-1953
- mmu-miR-1192
- mmu-miR-466o-3p
- mmu-miR-297b-3p
- mmu-miR-17-5p
- mmu-miR-495-3p
- mmu-miR-335-3p
- mmu-miR-487b-3p
- mmu-miR-466l-5p
- mmu-miR-3971
- mmu-miR-34b-5p
- mmu-miR-3069-3p
- mmu-miR-181c-5p
- mmu-miR-224-5p
- mmu-miR-15a-5p
- mmu-miR-3076-5p
- mmu-miR-3075-5p
- mmu-miR-30a-5p
- mmu-miR-466p-3p
- mmu-miR-31-5p
- mmu-miR-466e-3p
- mmu-miR-669b-5p
- mmu-miR-669c-3p
- mmu-miR-181b-5p
- mmu-miR-350-3p
- mmu-miR-669f-3p
- mmu-miR-10b-5p
- mmu-miR-129-2-3p
